Gene list: REACTOME_GLYCOLYSIS
Species: Mus musculus
Database: MSigDB 2026.2.Mm, Reactome pathways
Description: Glycolysis
Exact source: R-MMU-70171

Members (61):
- Nup133 (nucleoporin 133)
- Nup37 (nucleoporin 37)
- Gpi1 (glucose-6-phosphate isomerase 1)
- Nup205 (nucleoporin 205)
- Seh1l (SEH1-like (S. cerevisiae)
- Gckr (glucokinase regulatory protein)
- Pfkl (phosphofructokinase, liver, B-type)
- Nup93 (nucleoporin 93)
- Aldob (aldolase B, fructose-bisphosphate)
- Nup153 (nucleoporin 153)
- Nup188 (nucleoporin 188)
- Hkdc1 (hexokinase domain containing 1)
- Pom121 (nuclear pore membrane protein 121)
- Nup54 (nucleoporin 54)
- Nup107 (nucleoporin 107)
- Bpgm (2,3-bisphosphoglycerate mutase)
- Pkm (pyruvate kinase, muscle)
- Rae1 (ribonucleic acid export 1)
- Tpi1 (triosephosphate isomerase 1)
- Aldoc (aldolase C, fructose-bisphosphate)
- Nup210 (nucleoporin 210)
- Pfkfb1 (6-phosphofructo-2-kinase/fructose-2,6-biphosphatase 1)
- Nup88 (nucleoporin 88)
- Pfkp (phosphofructokinase, platelet)
- Eno3 (enolase 3, beta muscle)
- Pfkfb4 (6-phosphofructo-2-kinase/fructose-2,6-biphosphatase 4)
- Sec13 (SEC13 homolog, nuclear pore and COPII coat complex component)
- Pfkfb2 (6-phosphofructo-2-kinase/fructose-2,6-biphosphatase 2)
- Aldoa (aldolase A, fructose-bisphosphate)
- Pgam1 (phosphoglycerate mutase 1)
- Nup43 (nucleoporin 43)
- Tpr (translocated promoter region, nuclear basket protein)
- Gm49336
- Pfkm (phosphofructokinase, muscle)
- Nup35 (nucleoporin 35)
- Nup160 (nucleoporin 160)
- Nup62 (nucleoporin 62)
- Pgam2 (phosphoglycerate mutase 2)
- Gck (glucokinase)
- Adpgk (ADP-dependent glucokinase)
- Nup155 (nucleoporin 155)
- Gnpda2 (glucosamine-6-phosphate deaminase 2)
- Aaas (achalasia, adrenocortical insufficiency, alacrimia)
- Gapdh (glyceraldehyde-3-phosphate dehydrogenase)
- Nup98 (nucleoporin 98)
- Nup42 (nucleoporin 42)
- Hk2 (hexokinase 2)
- Eno2 (enolase 2, gamma neuronal)
- Nup85 (nucleoporin 85)
- Pgk1 (phosphoglycerate kinase 1)
- Eno4 (enolase 4)
- Hk3 (hexokinase 3)
- Gnpda1 (glucosamine-6-phosphate deaminase 1)
- Pgk2 (phosphoglycerate kinase 2)
- Pfkfb3 (6-phosphofructo-2-kinase/fructose-2,6-biphosphatase 3)
- Ranbp2 (RAN binding protein 2)
- Gapdhs (glyceraldehyde-3-phosphate dehydrogenase, spermatogenic)
- Nup214 (nucleoporin 214)
- Nup50 (nucleoporin 50)
- Pgm2l1 (phosphoglucomutase 2-like 1)
- Ndc1 (NDC1 transmembrane nucleoporin)
